Organism: Rattus norvegicus
Source: Gene Ontology annotations
Aspect: biological process
Evidence codes: IDA direct assay; IEA electronic annotation; ISO sequence orthology; ISS sequence or structural similarity

Genes annotated directly (4):
- Slc2a2 (solute carrier family 2 member 2): involved in, ISS; ISO
- Slc2a3 (solute carrier family 2 member 3): involved in, ISS; ISO
- Slc45a1 (solute carrier family 45, member 1): involved in, IDA PMID:12417639
- Slc5a1 (solute carrier family 5 member 1): involved in, IEA

GO term: galactose transmembrane transport
The process in which galactose is transported across a lipid bilayer, from one side of a membrane to the other. D-galactose is widely distributed in combined form in plants, animals and microorganisms as a constituent of oligo- and polysaccharides; it also occurs in galactolipids and as its glucoside in lactose and melibiose.
Identifier: GO:0015757
Parent terms: is a hexose transmembrane transport
